# YWHAZ

Organism: Homo sapiens
Source: miEAA, NPInter mature

microRNAs (197):
hsa-miR-1-3p, hsa-miR-10a-3p, hsa-miR-10b-3p, hsa-miR-1183, hsa-miR-1184, hsa-miR-1206, hsa-miR-122-3p, hsa-miR-1229-3p, hsa-miR-1244, hsa-miR-1258, hsa-miR-125b-2-3p, hsa-miR-126-3p, hsa-miR-1271-5p, hsa-miR-1279, hsa-miR-1283, hsa-miR-129-1-3p, hsa-miR-129-2-3p, hsa-miR-1297, hsa-miR-1301-3p, hsa-miR-1302, hsa-miR-1303, hsa-miR-1305, hsa-miR-134-5p, hsa-miR-135b-5p, hsa-miR-140-3p,
hsa-miR-144-3p, hsa-miR-146b-3p, hsa-miR-150-3p, hsa-miR-155-3p, hsa-miR-15b-3p, hsa-miR-181a-3p, hsa-miR-181b-5p, hsa-miR-181c-3p, hsa-miR-181d-5p, hsa-miR-1827, hsa-miR-183-3p, hsa-miR-184, hsa-miR-185-3p, hsa-miR-186-3p, hsa-miR-188-3p, hsa-miR-18a-3p, hsa-miR-1914-3p, hsa-miR-193a-3p, hsa-miR-193b-3p, hsa-miR-197-3p, hsa-miR-1976, hsa-miR-199a-3p, hsa-miR-199b-3p, hsa-miR-19a-3p, hsa-miR-204-5p,
hsa-miR-206, hsa-miR-20a-3p, hsa-miR-20b-3p, hsa-miR-211-5p, hsa-miR-2116-3p, hsa-miR-214-3p, hsa-miR-217-5p, hsa-miR-218-1-3p, hsa-miR-22-3p, hsa-miR-2355-5p, hsa-miR-26a-2-3p, hsa-miR-26b-3p, hsa-miR-300, hsa-miR-302a-3p, hsa-miR-302b-3p, hsa-miR-302c-3p, hsa-miR-302d-3p, hsa-miR-302e, hsa-miR-31-3p, hsa-miR-3115, hsa-miR-3117-3p, hsa-miR-3118, hsa-miR-3120-3p, hsa-miR-3121-3p, hsa-miR-3122,
hsa-miR-3123, hsa-miR-3129-5p, hsa-miR-3137, hsa-miR-3143, hsa-miR-3145-3p, hsa-miR-3150a-3p, hsa-miR-3162-5p, hsa-miR-3163, hsa-miR-3166, hsa-miR-32-3p, hsa-miR-320a-3p, hsa-miR-320b, hsa-miR-320c, hsa-miR-320d, hsa-miR-323b-3p, hsa-miR-328-3p, hsa-miR-339-3p, hsa-miR-340-5p, hsa-miR-34b-3p, hsa-miR-34c-3p, hsa-miR-372-3p, hsa-miR-373-3p, hsa-miR-374a-3p, hsa-miR-375-3p, hsa-miR-378a-3p,
hsa-miR-378a-5p, hsa-miR-378c, hsa-miR-381-3p, hsa-miR-423-5p, hsa-miR-4258, hsa-miR-4261, hsa-miR-4262, hsa-miR-4273, hsa-miR-4275, hsa-miR-4280, hsa-miR-4282, hsa-miR-4298, hsa-miR-4306, hsa-miR-4311, hsa-miR-4312, hsa-miR-4314, hsa-miR-432-3p, hsa-miR-4328, hsa-miR-4429, hsa-miR-449b-3p, hsa-miR-449c-3p, hsa-miR-451a, hsa-miR-455-3p, hsa-miR-466, hsa-miR-488-3p,
hsa-miR-493-3p, hsa-miR-494-3p, hsa-miR-496, hsa-miR-500a-3p, hsa-miR-501-3p, hsa-miR-505-3p, hsa-miR-513a-3p, hsa-miR-513b-5p, hsa-miR-513c-5p, hsa-miR-514b-3p, hsa-miR-520a-3p, hsa-miR-520b-3p, hsa-miR-520c-3p, hsa-miR-520d-3p, hsa-miR-520e-3p, hsa-miR-520g-3p, hsa-miR-524-3p, hsa-miR-525-3p, hsa-miR-544a, hsa-miR-545-3p, hsa-miR-548a-5p, hsa-miR-548b-3p, hsa-miR-548c-3p, hsa-miR-548d-3p, hsa-miR-548h-5p,
hsa-miR-548i, hsa-miR-548j-5p, hsa-miR-548k, hsa-miR-548l, hsa-miR-548n, hsa-miR-548p, hsa-miR-548t-5p, hsa-miR-548u, hsa-miR-548v, hsa-miR-548w, hsa-miR-551b-3p, hsa-miR-567, hsa-miR-568, hsa-miR-570-3p, hsa-miR-573, hsa-miR-574-3p, hsa-miR-576-3p, hsa-miR-579-3p, hsa-miR-588, hsa-miR-589-3p, hsa-miR-607, hsa-miR-613, hsa-miR-615-3p, hsa-miR-616-3p, hsa-miR-629-3p,
hsa-miR-636, hsa-miR-641, hsa-miR-643, hsa-miR-653-5p, hsa-miR-655-3p, hsa-miR-664a-3p, hsa-miR-670-3p, hsa-miR-6866-3p, hsa-miR-7-1-3p, hsa-miR-7-2-3p, hsa-miR-744-3p, hsa-miR-758-3p, hsa-miR-761, hsa-miR-877-3p, hsa-miR-890, hsa-miR-892a, hsa-miR-9-3p, hsa-miR-922, hsa-miR-92a-1-5p, hsa-miR-92a-2-5p, hsa-miR-938, hsa-miR-98-5p
